positive regulation of renal water transport
Mus musculus, Gene Ontology annotations

Any process that activates or increases the frequency, rate or extent of renal water transport.

Identifier: GO:2001153
Parent terms: is a positive regulation of transport; is a positive regulation of multicellular organismal process; is a regulation of renal water transport
Regulates: positively regulates renal water transport
Aspect: biological process
Evidence codes: IDA direct assay

Genes annotated directly (1):
- Inpp5k (inositol polyphosphate 5-phosphatase K): involved in, IDA (occurs in kidney collecting duct cell) PMID:21938401
